Organism: Mus musculus
Source: Gene Ontology annotations
Aspect: molecular function
Evidence codes: IBA biological aspect of ancestor; IDA direct assay; IEA electronic annotation; ISO sequence orthology

Genes annotated directly (4):
- Elk3 (ETS transcription factor ELK3): enables, IEA; ISO
- Pura (purine rich element binding protein A): enables, IDA (occurs in cardiac muscle cell) PMID:12933792; IEA; IBA
- Purb (purine rich element binding protein B): enables, IEA; IBA; ISO
- Purg: enables, IEA; IBA

GO term: purine-rich negative regulatory element binding
Binding to a 30-bp purine-rich negative regulatory element; the best characterized such element is found in the first intronic region of the rat cardiac alpha-myosin heavy chain gene, and contains two palindromic high-affinity Ets-binding sites (CTTCCCTGGAAG). The presence of this element restricts expression of the gene containing it to cardiac myocytes.
Identifier: GO:0032422
Parent terms: is a transcription cis-regulatory region binding
